GO term: deoxyribose phosphate catabolic process
Species: Drosophila melanogaster
Database: Gene Ontology annotations
Description: The chemical reactions and pathways resulting in the breakdown of deoxyribose phosphate, the phosphorylated sugar 2-deoxy-erythro-pentose.
Identifier: GO:0046386
Synonyms: deoxyribose phosphate breakdown; deoxyribose phosphate catabolism; deoxyribose phosphate degradation
Parent terms: is a organophosphate catabolic process; is a carbohydrate derivative catabolic process
Child terms with annotated genes: purine deoxyribonucleotide catabolic process (1); deoxyribonucleoside triphosphate catabolic process (3); pyrimidine deoxyribonucleotide catabolic process (1)
Aspect: biological process
Evidence codes: IEA electronic annotation

Genes annotated directly (1):
- Dera (Deoxyribose-phosphate aldolase): involved in, IEA

Further genes annotated to more specific terms (3):
dUTPase, fal, CG8891
